# response to heparin (GO:0071503)

Organism: Mus musculus
Source: miEAA, GO Annotations indirect mature

microRNAs (1):
mmu-miR-15a-5p
